Organism: Rattus norvegicus
Source: Gene Ontology annotations
Aspect: biological process
Evidence codes: IEA electronic annotation; ISO sequence orthology

Genes annotated directly (1):
- Mesp1 (mesoderm posterior bHLH transcription factor 1): involved in, IEA; ISO

GO term: cardioblast anterior-lateral migration
The orderly movement of a cardioblast toward the head and laterally to form the heart field. A cardioblast is a cardiac precursor cell. It is a cell that has been committed to a cardiac fate, but will undergo more cell division rather than terminally differentiating.
Identifier: GO:0003259
Parent terms: is a cardioblast migration
